GO term: thalianol synthase activity
Species: Arabidopsis thaliana
Database: Gene Ontology annotations
Description: Catalysis of the cyclization of 3(S)-oxidosqualene to (3S,13S,14R)-malabarica-8,17,21-trien-3-ol (thalianol).
Identifier: GO:0051746
Parent terms: is a oxidosqualene cyclase activity
Aspect: molecular function
Evidence codes: IDA direct assay; IEA electronic annotation

Genes annotated directly (1):
- THAS1 (thalianol synthase 1): enables, IDA PMID:15125655; IEA
